# establishment or maintenance of apical/basal cell polarity (GO:0035088)

Organism: Drosophila melanogaster
Source: FlyEnrichr library GO Biological Process 2018
Set type: genes annotated to a Gene Ontology biological process

Genes (29):
- baz (bazooka)
- sdt (stardust)
- Grip (Glutamate receptor interacting protein)
- Dhc64C (Dynein heavy chain 64C)
- alc (alicorn)
- Patj (patj)
- Dg (Dystroglycan)
- aPKC (atypical protein kinase C)
- Ras85D (Ras oncogene at 85D)
- crb (crumbs)
- Egfr (Epidermal growth factor receptor)
- TSG101 (Tumor susceptibility gene 101)
- l(2)gl (lethal (2) giant larvae)
- Vps4 (Vacuolar protein sorting 4)
- par-6 (par-6)
- gkt (glaikit)
- AMPKalpha (AMP-activated protein kinase alpha subunit)
- scrib (scribble)
- Cont (Contactin)
- prc (pericardin)
- Moe (Moesin)
- Syx7 (Syntaxin 7)
- Csk (C-terminal Src kinase)
- Rab5 (Rab5)
- dlg1 (discs large 1)
- scaf (scarface)
- Tbcb (Tubulin-binding cofactor B)
- yrt (yurt)
- rib (ribbon)
